Curated Gene Ontology annotations of one organism
Evidence codes: ISS sequence or structural similarity

deoxyribonucleoside monophosphate catabolic process (biological process, GO:0009159)
- TRIADDRAFT_32238 (Putative 2'-deoxynucleoside 5'-phosphate N-hydrolase 1): involved in, ISS

maintenance of mitotic sister chromatid cohesion (biological process, GO:0034088)
- TRIADDRAFT_57843 (Nipped-B protein): involved in, ISS

positive regulation of cell growth (biological process, GO:0030307)
- TRIADDRAFT_32238: involved in, ISS

protein maturation (biological process, GO:0051604)
- TRIADDRAFT_20668 (Probable cytosolic iron-sulfur protein assembly protein CIAO1 homolog): involved in, ISS

5-hydroxymethyl-dUMP N-hydrolase activity (molecular function, GO:0070694)
- TRIADDRAFT_32238: enables, ISS

SMC loading complex (cellular component, GO:0032116)
- TRIADDRAFT_57843: part of, ISS

endoplasmic reticulum membrane (cellular component, GO:0005789)
- TRIADDRAFT_58679 (DDRGK domain-containing protein 1): located in, ISS

mitochondrial inner membrane (cellular component, GO:0005743)
- mt:Cyt-b (Cytochrome b): located in, ISS

nucleus (cellular component, GO:0005634)
- TRIADDRAFT_32238: located in, ISS

Organism: Trichoplax adhaerens
